abnormal aortic arch morphology
Mus musculus, Mouse Genome Informatics, Mammalian Phenotype annotations of single-gene genotypes

any structural anomaly of the convex portion of the aorta between the ascending and descending parts of the aorta; branches from it include the brachiocephalic trunk, the left common carotid artery, and the left subclavian artery; the brachiocephalic trunk further splits to form the right subclavian artery and the right common carotid artery

Identifier: MP:0004113
Synonyms: abnormal adult aortic arch; abnormal arch of aorta; abnormal arch of the aorta; aortic arch abnormality
Parent terms: is a abnormal thoracic aorta morphology
Child terms with annotated genes: interrupted aortic arch (52); right aortic arch (91); cervical aortic arch (4); abnormal aortic arch development (2); abnormal aortic arch and aortic arch branch attachment (42); vascular ring (54); aortic arch hypoplasia (16); calcified aortic arch (1); aortic arch coarctation (7); aortic arch dilation (3); aortic arch obstruction (1); double lumen aortic arch (2)

Genes whose perturbation gives this phenotype (56):
- Ap2b1 (adaptor-related protein complex 2, beta 1 subunit): Ap2b1<b2b2321Clo>/Ap2b1<b2b2321Clo>
- b2b2025.2Clo: b2b2025.2Clo/b2b2025.2Clo
- b2b2025Clo: b2b2025Clo/b2b2025Clo
- b2b2101Clo: b2b2101Clo/b2b2101Clo
- b2b2140Clo: b2b2140Clo/b2b2140Clo
- b2b2289Clo: b2b2289Clo/b2b2289Clo
- b2b251Clo: b2b251Clo/b2b251Clo
- b2b2588Clo: b2b2588Clo/b2b2588Clo
- b2b2736.2Clo: b2b2736.2Clo/b2b2736.2Clo
- b2b2736Clo: b2b2736Clo/b2b2736Clo
- b2b2738Clo: b2b2738Clo/b2b2738Clo
- b2b2739Clo: b2b2739Clo/b2b2739Clo
- b2b2821Clo: b2b2821Clo/b2b2821Clo
- b2b3183Clo: b2b3183Clo/b2b3183Clo
- b2b370Clo: b2b370Clo/b2b370Clo
- b2b386.2Clo: b2b386.2Clo/b2b386.2Clo
- b2b972Clo: b2b972Clo/b2b972Clo
- b2b977Clo: b2b977Clo/b2b977Clo
- Ccdc39 (coiled-coil domain containing 39): Ccdc39<b2b2025.1Clo>/Ccdc39<b2b2025.1Clo>
- Cfc1 (cryptic, EGF-CFC family member 1): Cfc1<b2b2736.1Clo>/Cfc1<b2b2736.1Clo>
- Chrd (chordin): Chrd<tm1Emdr>/Chrd<tm1Emdr> PMID:12810603
- Cited2 (Cbp/p300-interacting transactivator, with Glu/Asp-rich carboxy-terminal domain, 2): Cited2<tm1Bha>/Cited2<tm1Bha> PMID:11694877; Cited2<tm1Bha>/Cited2<tm1Bha> PMID:15475956; Cited2<tm1Bha>/Cited2<tm1Bha> PMID:15615595
- Crkl (Crk like proto-oncogene, adaptor protein): Crkl<tm1Imo>/Crkl<tm1Imo> PMID:11242111
- Cyp2c23 (cytochrome P450, family 2, subfamily c, polypeptide 23): b2b386Clo/b2b386Clo
- Daw1 (dynein assembly factor with WDR repeat domains 1): Daw1<b2b1584Clo>/Daw1<b2b1584Clo>
- Del(16Dgcr2-Hira)1Rak: Del(16Dgcr2-Hira)1Rak/+ PMID:11239417
- Dnaaf3 (dynein, axonemal assembly factor 3): Dnaaf3<b2b1739Clo>/Dnaaf3<b2b1739Clo>
- Dnah5 (dynein, axonemal, heavy chain 5): Dnah5<hlb612>/Dnah5<hlb612> PMID:18037990
- Dnai1 (dynein axonemal intermediate chain 1): Dnai1<b2b284Clo>/Dnai1<b2b284Clo> PMID:24306492
- Drc1 (dynein regulatory complex subunit 1): Drc1<b2b1654Clo>/Drc1<b2b1654Clo>
- Ephb4 (Eph receptor B4): Ephb4<b2b2412Clo>/Ephb4<b2b2412Clo>
- Eya1 (EYA transcriptional coactivator and phosphatase 1): Eya1<tm1Rilm>/Eya1<tm1Rilm> PMID:21364285
- Foxc2 (forkhead box C2): Foxc2<tm1Miu>/Foxc2<tm1Miu> PMID:9409679
- Foxe3 (forkhead box E3): Foxe3<tm1Mjam>/Foxe3<tm1Mjam> PMID:26854927
- Foxh1 (forkhead box H1): Foxh1<b2b2662Clo>/Foxh1<b2b2662Clo>
- Gata3 (GATA binding protein 3): Gata3<tm1Gsv>/Gata3<tm1Gsv> PMID:18955134
- Gbx2 (gastrulation brain homeobox 2): Gbx2<tm1.1Mrt>/Gbx2<tm1.1Mrt> PMID:15996652
- gpg2: gpg2/gpg2 PMID:19235720
- Hoxa1 (homeobox A1): Hoxa1<tm3.1Mrc>/Hoxa1<tm3.1Mrc> PMID:21940751
- Ift140 (intraflagellar transport 140): Ift140<b2b1283Clo>/Ift140<b2b1283Clo>
- Ift27 (intraflagellar transport 27): Ift27<tm1b(EUCOMM)Hmgu>/Ift27<tm1b(EUCOMM)Hmgu> PMID:25446516
- Kat6a (K(lysine) acetyltransferase 6A): Kat6a<tm1Avo>/Kat6a<tm1Avo> PMID:16651658
- Lrp2 (low density lipoprotein receptor-related protein 2): Lrp2<b2b2671Clo>/Lrp2<b2b2671Clo>
- Matr3 (matrin 3): Matr3<Gt(RRR075)Byg>/Matr3<+> PMID:25574029
- Nprl3 (nitrogen permease regulator-like 3): Nprl3<tm1.1Drhi>/Nprl3<tm1.1Drhi> PMID:22538705
- Pax9 (paired box 9): Pax9<tm1Rbal>/Pax9<tm1Rbal> PMID:34615475
- Pitx2 (paired-like homeodomain transcription factor 2): Pitx2<tm1Hmd>/Pitx2<tm1Hmd> PMID:17994097
- Prrx1 (paired related homeobox 1): Prrx1<tm1Tex>/Prrx1<tm1Tex> PMID:10664157
- Rere (arginine glutamic acid dipeptide (RE) repeats): Rere<eyes3>/Rere<om> PMID:23451234
- Tab1 (TGF-beta activated kinase 1/MAP3K7 binding protein 1): Tab1<b2b449Clo>/Tab1<b2b449Clo>
- Tbc1d32 (TBC1 domain family, member 32): Tbc1d32<b2b2284Clo>/Tbc1d32<b2b2284Clo>
- Tbx1 (T-box 1): Tbx1<tm2Bld>/Tbx1<+> PMID:15175244; Tbx1<tm1.1Dsr>/Tbx1<+> PMID:15469978; Tbx1<tm1Bld>/Tbx1<+> PMID:22921202; 3 more
- Tfap2a (transcription factor AP-2, alpha): Tfap2a<tm1Will>/Tfap2a<tm1Will> PMID:11744375
- Tgfbr1 (transforming growth factor, beta receptor I): Tgfbr1<tm1.1Hcd>/Tgfbr1<+> PMID:24355923
- Tgfbr2 (transforming growth factor, beta receptor II): Tgfbr2<tm1.1Hcd>/Tgfbr2<+> PMID:24355923
- Vangl2 (VANGL planar cell polarity 2): Vangl2<Lp>/Vangl2<Lp> PMID:11440971

Further genes annotated to more specific terms (116):
Abcc9, Aldh1a2, Amn, Atmin, b2b1163Clo, b2b1200Clo, b2b1249Clo, b2b1298Clo, b2b134Clo, b2b1430Clo, b2b145Clo, b2b1519Clo, b2b1580Clo, b2b1594Clo, b2b1625Clo, b2b1700Clo, b2b1709Clo, b2b1801.2Clo, b2b1801Clo, b2b1827Clo, b2b191Clo, b2b1941Clo, b2b1963Clo, b2b2012.2Clo, b2b2012Clo,
b2b2110.1Clo, b2b2110Clo, b2b2350Clo, b2b243.1Clo, b2b243Clo, b2b2696.2Clo, b2b2966Clo, b2b370.1Clo, b2b383Clo, b2b464Clo, b2b520Clo, b2b940Clo, b2b954Clo, B9d2, Bmpr2, Brd2, Cfap45, Chd7, Chtop, Cmip, Col4a2, Cplane1, Crim1, Cxcr4, Dhx35,
Dnaaf11, Dnah11, Dnm2, Dynll1, Ece1, Ednra, Ermp1, Fbln1, Fbln5, Fgf15, Flna, Foxc1, Frem2, Fuz, Gja5, H13, Invs, Jun, Kcnj8, Kif7, Lama5, Lefty1, Lmna, Ltap1, Ltbp1,
Mecom, Megf8, Mgrn1, Mks1, Morc2a, Mrtfb, Myo9a, Ndst1, Nrp1, Nsun2, Odad2, Pax3, Paxip1, Pcsk5, Pdgfrb, Pdzk1, Pigv, Plxnd1, Prdm1, Prmt7, Prrc2b, Psme4, Qsox1, Rala, Ripply3,
Rpgrip1l, Sec24b, Sema3c, Setd5, Slit2, Smg9, Ssr2, Tcf7l2, tga, Tgfb2, Thsd4, Tmem67, Tulp4, Vegfa, Zic2, Zic3
